# oxidoreductase activity, acting on the CH-CH group of donors, NAD or NADP as acceptor

Organism: Aspergillus nidulans FGSC A4
Source: Gene Ontology annotations
Aspect: molecular function
Evidence codes: IEA electronic annotation

Catalysis of an oxidation-reduction (redox) reaction in which a CH-CH group acts as a hydrogen or electron donor and reduces NAD or NADP.

Genes annotated directly: enables, IEA (8):
ANIA_00895 ANIA_02682 ANIA_06817 ANIA_07199 erg24B erg4 erg4A hxnT

Further genes annotated to more specific terms (24):
ANIA_00956, ANIA_01548, ANIA_01968, ANIA_02404, ANIA_02608, ANIA_02967, ANIA_04071, ANIA_05178, ANIA_05909, ANIA_05959, ANIA_06133, ANIA_06710, ANIA_07770, ANIA_07856, ANIA_07873, ANIA_08967, ANIA_09401, ANIA_09408, dus3, frdA, osm1, pkiC, stcK, swtcG

Identifier: GO:0016628
Parent terms: is a oxidoreductase activity, acting on the CH-CH group of donors
Child terms with annotated genes: Delta24(24-1) sterol reductase activity (3); dihydroorotate dehydrogenase (NAD+) activity (1); prephenate dehydrogenase (NADP+) activity (1); 2,4-dienoyl-CoA reductase (NADPH) activity (3); prephenate dehydrogenase (NAD+) activity (1); fumarate reductase (NADH) activity (4); enoyl-[acyl-carrier-protein] reductase [NAD(P)H] activity (6); maleylacetate reductase activity (1); precorrin-2 dehydrogenase activity (1); Delta14-sterol reductase activity (2); Delta24-sterol reductase activity (1); polyprenol reductase activity (1); very-long-chain enoyl-CoA reductase activity (1); RNA dihydrouridine synthase activity (3); polyprenal reductase activity (1)
